Organism: Macaca mulatta
Source: Gene Ontology annotations
Aspect: biological process
Evidence codes: IBA biological aspect of ancestor; IEA electronic annotation

Genes annotated directly (3):
- IQCB1 (IQ motif containing B1): involved in, IEA
- WDR44 (WD repeat domain 44): involved in, IBA; IEA
- USP9X (ubiquitin specific peptidase 9 X-linked): involved in, IEA

GO term: cytosolic ciliogenesis
The process in which an axoneme is exposed entirely or partially to the cytoplasm or by which the cytoplasmic portion is assembled or extended. Cytosolic ciliogenesis can occur following compartmentalized ciliogenesis, in which the cilium is formed within a compartment separated from the cytoplasm.
Identifier: GO:0061824
Parent terms: is a cilium assembly
